Organism: Drosophila melanogaster
Source: Alliance of Genome Resources disease annotations
Evidence codes: IEA electronic annotation

Associated genes (1):
- RyR (Ryanodine receptor): implicated via orthology, IEA based on RYR2 (Hsa), Ryr2 (Mmu)

Disease: catecholaminergic polymorphic ventricular tachycardia 1
A catecholaminergic polymorphic ventricular tachycardia that is characterized by autosomal dominant inheritance and has material basis in heterozygous mutation in the RYR2 gene on chromosome 1q43.
Identifier: DOID:0060675
Synonyms: arrhythmogenic right ventricular cardiomyopathy 2; arrhythmogenic right ventricular cardiomyopathy type 2; arrhythmogenic right ventricular dysplasia 2; ARVC2; ARVD2; catecholaminergic polymorphic ventricular tachycardia 1, with or without atrial dysfunction and/or dilated cardiomyopathy
Parent terms: is a arrhythmogenic right ventricular cardiomyopathy; is a catecholaminergic polymorphic ventricular tachycardia; is a dilated cardiomyopathy
